Organism: Saccharomyces cerevisiae S288C
Source: Gene Ontology annotations
Aspect: biological process
Evidence codes: IMP mutant phenotype

Genes annotated directly (1):
- SYC1 (cleavage polyadenylation factor subunit SYC1): involved in, IMP PMID:16431986

GO term: negative regulation of mRNA 3'-end processing
Any process that stops, prevents, or reduces the frequency, rate or extent of mRNA 3'-end processing.
Identifier: GO:0031441
Synonyms: down regulation of mRNA 3'-end processing; down-regulation of mRNA 3'-end processing; downregulation of mRNA 3'-end processing
Parent terms: is a regulation of mRNA 3'-end processing; is a negative regulation of mRNA processing
Regulates: negatively regulates mRNA 3'-end processing
